# GABA shunt

Organism: Macaca mulatta
Source: Gene Ontology annotations
Aspect: biological process
Evidence codes: IBA biological aspect of ancestor; IEA electronic annotation

The chemical reactions and pathways resulting in the formation of succinate from L-glutamate via gamma-aminobutyrate (GABA), bypassing two steps of the TCA cycle. It operates through the sequential conversion of glutamate to GABA by glutamate decarboxylase, transamination of GABA to succinic semialdehyde by GABA transaminase, and oxidation of succinic semialdehyde to succinate by succinate semialdehyde dehydrogenase.

Genes annotated directly (4):
- ABAT (4-aminobutyrate aminotransferase): involved in, IEA
- ALDH5A1 (aldehyde dehydrogenase 5 family member A1): involved in, IEA
- GAD1 (glutamate decarboxylase 1): involved in, IEA
- GAD2 (glutamate decarboxylase 2): involved in, IBA

Identifier: GO:0006540
Synonyms: 4-aminobutyrate shunt; gamma aminobutyrate shunt; gamma-aminobutyrate shunt; glutamate decarboxylation to succinate
Parent terms: is a succinate metabolic process; is a glutamate metabolic process; is a proteinogenic amino acid metabolic process
